Organism: Danio rerio
Source: Gene Ontology annotations
Aspect: molecular function
Evidence codes: IBA biological aspect of ancestor; IDA direct assay

Genes annotated directly (1):
- cgasa: enables, IDA PMID:31877895; IBA

GO term: 2',3'-cyclic GMP-AMP synthase activity
Catalysis of the reaction: ATP + GTP = 2 diphosphate + cyclic G-P(2'-5')A-P(3'-5') (cyclic 2',3' GAMP).
Identifier: GO:0061501
Synonyms: 2',3' cyclic GMP-AMP synthase activity; 2',3' cyclic-GMP-AMP synthase activity; cyclic 2',3' GAMP synthase activity
Parent terms: is a cyclic GMP-AMP synthase activity
